Organism: Homo sapiens
Source: Enrichr library lncHUB lncRNA Co-Expression
Set type: genes whose expression correlates most with the named gene across public RNA-seq samples
Resource: https://amp.pharm.mssm.edu/lnchub/

Genes (100):
- ABL2 (ABL proto-oncogene 2, non-receptor tyrosine kinase)
- ACOT7 (acyl-CoA thioesterase 7)
- AKT3 (AKT serine/threonine kinase 3)
- ALX1 (ALX homeobox 1)
- ANXA5 (annexin A5)
- AP1S2 (adaptor related protein complex 1 subunit sigma 2)
- ARHGEF11 (Rho guanine nucleotide exchange factor 11)
- ATP6V1B2 (ATPase H+ transporting V1 subunit B2)
- C10orf90 (chromosome 10 open reading frame 90)
- C1orf216 (chromosome 1 open reading frame 216)
- CAPN3 (calpain 3)
- CDK2 (cyclin dependent kinase 2)
- CDK5R1 (cyclin dependent kinase 5 regulatory subunit 1)
- CEP295NL (CEP295 N-terminal like)
- CHCHD6 (coiled-coil-helix-coiled-coil-helix domain containing 6)
- CHST11 (carbohydrate sulfotransferase 11)
- CLCN7 (Cl-/H+ antiporter 7)
- CYTH3 (cytohesin 3)
- DHX33 (DEAH-box helicase 33)
- DIRAS1 (DIRAS family GTPase 1)
- DSTYK (dual serine/threonine and tyrosine protein kinase)
- EDNRB (endothelin receptor type B)
- EFR3B (EFR3 homolog B)
- ETV5 (ETS variant transcription factor 5)
- EXTL1 (exostosin like glycosyltransferase 1)
- FARP2 (FERM, ARH/RhoGEF and pleckstrin domain protein 2)
- FMN1 (formin 1)
- GPR137B (G protein-coupled receptor 137B)
- GPR143 (G protein-coupled receptor 143)
- GPRIN1 (G protein regulated inducer of neurite outgrowth 1)
- HPS4 (HPS4 biogenesis of lysosomal organelles complex 3 subunit 2)
- HPS5 (HPS5 biogenesis of lysosomal organelles complex 2 subunit 2)
- IGSF11 (immunoglobulin superfamily member 11)
- INPP5F (inositol polyphosphate-5-phosphatase F)
- IRF4 (interferon regulatory factor 4)
- KCNAB2 (potassium voltage-gated channel subfamily A regulatory beta subunit 2)
- KIAA1549L (KIAA1549 like)
- KIF3C (kinesin family member 3C)
- LONRF1 (LON peptidase N-terminal domain and ring finger 1)
- LYST (lysosomal trafficking regulator)
- LZTS1 (leucine zipper tumor suppressor 1)
- MC1R (melanocortin 1 receptor)
- MDGA2 (MAM domain containing glycosylphosphatidylinositol anchor 2)
- MFSD12 (major facilitator superfamily domain containing 12)
- MGAT5B (alpha-1,6-mannosylglycoprotein 6-beta-N-acetylglucosaminyltransferase B)
- MITF (melanocyte inducing transcription factor)
- MLANA (melan-A)
- MMP17 (matrix metallopeptidase 17)
- MOK (MOK protein kinase)
- MYEF2 (myelin expression factor 2)
- MYO10 (myosin X)
- MYO5A (myosin VA)
- NSG1 (neuronal vesicle trafficking associated 1)
- OSTM1 (osteoclastogenesis associated transmembrane protein 1)
- P2RX7 (purinergic receptor P2X 7)
- PAX3 (paired box 3)
- PHACTR1 (phosphatase and actin regulator 1)
- PIP4P2 (phosphatidylinositol-4,5-bisphosphate 4-phosphatase 2)
- PLXNC1 (plexin C1)
- PMEL (premelanosome protein)
- PPT2 (palmitoyl-protein thioesterase 2)
- PPT2-EGFL8 (PPT2-EGFL8 readthrough (NMD candidate))
- PRAME (PRAME nuclear receptor transcriptional regulator)
- S100B (S100 calcium binding protein B)
- SDC3 (syndecan 3)
- SDCBP (syndecan binding protein)
- SGTB (small glutamine rich tetratricopeptide repeat co-chaperone beta)
- SHC4 (SHC adaptor protein 4)
- SIRPA (signal regulatory protein alpha)
- SLC24A5 (solute carrier family 24 member 5)
- SLC35B4 (solute carrier family 35 member B4)
- SLC45A2 (solute carrier family 45 member 2)
- SLC6A15 (solute carrier family 6 member 15)
- SNCA (synuclein alpha)
- SOX10 (SRY-box transcription factor 10)
- ST3GAL6 (ST3 beta-galactoside alpha-2,3-sialyltransferase 6)
- STX7 (syntaxin 7)
- STXBP1 (syntaxin binding protein 1)
- SYNGR1 (synaptogyrin 1)
- TBC1D7 (TBC1 domain family member 7)
- TEKTIP1 (tektin bundle interacting protein 1)
- TMCC2 (transmembrane and coiled-coil domain family 2)
- TMEM229B (transmembrane protein 229B)
- TP53TG3B (TP53 target 3B)
- TP53TG3C (TP53 target 3C)
- TP53TG3D (TP53 target 3D)
- TP53TG3E (TP53 target 3 family member E)
- TP53TG3F (TP53 target 3 family member F)
- TRIB2 (tribbles pseudokinase 2)
- TRIM51 (tripartite motif-containing 51)
- TRPM1 (transient receptor potential cation channel subfamily M member 1)
- TRPV2 (transient receptor potential cation channel subfamily V member 2)
- TTYH2 (tweety family member 2)
- TYR (tyrosinase)
- TYRO3 (TYRO3 protein tyrosine kinase)
- UBL3 (ubiquitin like 3)
- VAT1 (vesicle amine transport 1)
- ZC3H13 (zinc finger CCCH-type containing 13)
- ZNF106 (zinc finger protein 106)
- ZNF280B (zinc finger protein 280B)

Set: SNCA-AS1
